# GDP-mannose biosynthetic process

Organism: Candida tropicalis MYA-3404
Source: Gene Ontology annotations
Aspect: biological process
Evidence codes: IEA electronic annotation

The chemical reactions and pathways resulting in the formation of GDP-mannose, a substance composed of mannose in glycosidic linkage with guanosine diphosphate.

Genes annotated directly (1):
- PMI1 (mannose-6-phosphate isomerase): acts upstream of or within, IEA

Identifier: GO:0009298
Synonyms: GDP-mannose anabolism; GDP-mannose biosynthesis; GDP-mannose formation; GDP-mannose synthesis
Parent terms: is a nucleotide-sugar biosynthetic process; is a GDP-mannose metabolic process
